Organism: Escherichia coli K-12
Source: Gene Ontology annotations
Aspect: biological process
Evidence codes: IDA direct assay

Genes annotated directly (1):
- rihC: acts upstream of or within, IDA PMID:11027694

Further genes annotated to more specific terms (5):
- add (adenosine deaminase)
- rihA
- rihB
- udp (uridine phosphorylase)
- xapA (xanthosine phosphorylase)

GO term: ribonucleoside catabolic process
The chemical reactions and pathways resulting in the breakdown of any ribonucleoside, a nucleoside in which purine or pyrimidine base is linked to a ribose (beta-D-ribofuranose) molecule.
Identifier: GO:0042454
Synonyms: ribonucleoside breakdown; ribonucleoside catabolism; ribonucleoside degradation
Parent terms: is a ribonucleoside metabolic process; is a nucleoside catabolic process
Child terms with annotated genes: purine ribonucleoside catabolic process (2); pyrimidine ribonucleoside catabolic process (4)
